# nonhomologous end joining complex

Organism: Macaca mulatta
Source: Gene Ontology annotations
Aspect: cellular component
Evidence codes: IBA biological aspect of ancestor; IEA electronic annotation

A protein complex that plays a role in DNA double-strand break repair via nonhomologous end joining. Such complexes typically contain a specialized DNA ligase (e.g. Lig4 in eukaryotes) and one or more proteins that bind to DNA ends.

Genes annotated directly (2):
- PAXX (PAXX non-homologous end joining factor): part of, IBA; IEA
- DCLRE1C (DNA cross-link repair 1C): part of, IBA; IEA

Genes annotated directly: part of, IEA (6):
- LIG4 (DNA ligase 4)
- NHEJ1 (non-homologous end joining factor 1)
- PRKDC (protein kinase, DNA-activated, catalytic subunit)
- XRCC4 (X-ray repair cross complementing 4)
- XRCC5 (X-ray repair cross complementing 5)
- XRCC6 (X-ray repair cross complementing 6)

Identifier: GO:0070419
Synonyms: NHEJ complex; non-homologous end joining complex
Parent terms: is a intracellular protein-containing complex; is a DNA repair complex
Child terms with annotated genes: DNA-dependent protein kinase-DNA ligase 4 complex (6); DNA ligase IV complex (3)
